Phenotype: increased cell wall thickness during vegetative growth
Species: Schizosaccharomyces pombe
Database: PomBase single-locus phenotype annotations
Description: A physical cellular phenotype observed in the vegetative growth phase of the life cycle in which the fungal-type cell wall is thicker than normal.
Identifier: FYPO:0001035
Synonyms: thickened cell wall during vegetative growth
Parent terms: is a abnormal cell wall thickness during vegetative growth
Child terms with annotated genes: increased cell wall thickness at new end during vegetative growth (1)

Genes whose perturbation gives this phenotype (15):
- kin1 (MARK/PAR-1 kinase Kin1): kin1delta (deletion, microscopy) PMID:20624220; kin1-as1 (amino_acid_mutation, Knockdown, microscopy) PMID:20624220
- exg2 (glucan glucosidase exg2): exg2+ (wild_type, Overexpression, microscopy) PMID:20852022
- bgs3 (cell wall 1,3-beta-glucan synthase catalytic subunit Bgs3): bgs3-1 (amino_acid_mutation, Not assayed or wild type, microscopy) PMID:42786154
- pck2 (protein kinase C Pck2): pck2+ (wild_type, Overexpression, microscopy) PMID:10504305; pck2+ (wild_type, Overexpression, microscopy) PMID:29689193
- rga2 (putative Rho-type GTPase-activating protein Rga2): rga2+ (wild_type, Overexpression, microscopy) PMID:18793338
- rho1 (Rho family GTPase Rho1): rho1+ (wild_type, Overexpression, microscopy) PMID:8887550; rho1-Q64L (amino_acid_mutation, Overexpression, microscopy) PMID:9491802; rho1-Q64L (amino_acid_mutation, Overexpression, microscopy) PMID:8887550; 3 more
- gls1 (glucosidase I Gls1): gls1delta (deletion, Substance quantification) PMID:30389790
- yam8 (plasma membrane stretch-activated calcium ion channel Yam8): ehs1-1 (amino_acid_mutation, Not assayed or wild type, microscopy) PMID:11016847
- pmk1 (MAP kinase Pmk1): pmk1delta (deletion, microscopy) PMID:9135147
- ogm1 (ER membrane protein O-mannosyltransferase Ogm1): ogm1delta (deletion, microscopy) PMID:15948957
- rga1 (Rho-type GTPase-activating protein Rga1): rga1delta (deletion, microscopy) PMID:11737264
- sbg1 (actinomyosin ring linker protein Sbg1): sbg1+ (wild_type, Knockdown, microscopy) PMID:27898700
- ogm4 (ER membrane O-mannosyltransferase Ogm4): ogm4delta (deletion, microscopy) PMID:15948957
- ags1 (cell wall alpha-1,3-glucan synthase Ags1): mok1- (unknown, Not assayed or wild type, microscopy) PMID:12673626; ags1+ (wild_type, Knockdown, microscopy) PMID:22891259; ags1-1 (nucleotide_mutation, Not assayed or wild type, microscopy) PMID:9689051
- ghs2 (glucosidase): ghs2-2 (amino_acid_mutation, Not assayed or wild type, microscopy) PMID:42786154

Further genes annotated to more specific terms (1):
act1
